Organism: Homo sapiens
Source: miEAA, miRTarBase mature

microRNAs (31):
- hsa-miR-190b-5p
- hsa-miR-3663-5p
- hsa-miR-106a-3p
- hsa-miR-616-5p
- hsa-miR-372-5p
- hsa-miR-6131
- hsa-miR-190a-5p
- hsa-miR-373-5p
- hsa-miR-8076
- hsa-miR-6843-3p
- hsa-miR-130b-3p
- hsa-miR-599
- hsa-miR-301b-3p
- hsa-miR-371a-5p
- hsa-miR-3135b
- hsa-miR-371b-5p
- hsa-miR-4726-3p
- hsa-miR-129-5p
- hsa-miR-4295
- hsa-miR-5197-5p
- hsa-miR-3666
- hsa-miR-3622b-5p
- hsa-miR-125a-3p
- hsa-miR-301a-3p
- hsa-miR-130a-3p
- hsa-miR-504-3p
- hsa-miR-6848-3p
- hsa-miR-4430
- hsa-miR-122-5p
- hsa-miR-3652
- hsa-miR-454-3p

microRNA set: OMD
